Organism: Homo sapiens
Source: Harmonizome dataset GO Biological Process Annotations
Set type: biological process
Association: gene-biological process associations from curated gene annotations
Measurement: association by literature curation

Genes (3):
CAPN3, GJD4, SOX15

Gene list: regulation of satellite cell activation involved in skeletal muscle regeneration
Any process that modulates the frequency, rate or extent of satellite cell activation. The satellite cell activation is the process that initiates satellite cell division by causing it to move from quiescence to the G1 stage of the cell cycle. The cell swells and there are a number of other small changes. The cells then start to divide. Following cell division the cells will differentiate. (Gene Ontology, GO_0014717)
Link: http://amigo.geneontology.org/amigo/term/GO:0014717
